PCARE-related retinopathy
Homo sapiens, GenCC gene-disease validity submissions

Identifier: MONDO:0800404

Genes (1):
- PCARE (photoreceptor cilium actin regulator): definitive (autosomal recessive, ClinGen) PMID:20398884 PMID:20398886
